Unknown (part 1 of 2)
Caenorhabditis elegans, WormCat

Genes (5761):
aaim-1 abhd-3.1 abhd-5.1 AC8.10 AC8.11 AC8.12 AC8.3 AC8.4 AC8.7 acer-1 acs-25 actl-1 adbp-1 adpr-1 affl-1 affl-2 agr-1 AH10.2 AH10.4 AH6.17 AH9.3 ain-2 aipr-1 akap-17A akir-1
alkb-7 ani-3 appg-1 arcp-1 arrd-28 arv-1 asps-1 atrn-1 ave-1 B0001.3 B0001.5 B0001.8 B0025.4 B0025.5 B0034.1 B0034.2 B0034.7 B0035.21 B0035.22 B0041.1 B0041.11 B0041.12 B0198.2 B0205.12 B0205.13
B0205.14 B0205.5 B0205.9 B0207.10 B0207.11 B0207.2 B0207.5 B0222.10 B0222.15 B0228.8 B0228.9 B0238.15 B0238.9 B0244.15 B0244.16 B0244.17 B0244.4 B0250.18 B0250.8 B0261.5 B0261.8 B0261.9 B0280.7 B0281.1 B0284.3
B0285.3 B0294.1 B0302.2 B0302.4 B0303.16 B0304.4 B0310.3 B0310.6 B0334.10 B0334.20 B0336.12 B0336.7 B0348.1 B0348.10 B0348.2 B0353.1 B0361.14 B0361.3 B0361.4 B0361.9 B0365.9 B0379.6 B0391.14 B0393.5 B0393.7
B0393.8 B0403.5 B0403.6 B0410.1 B0416.10 B0416.11 B0416.3 B0432.9 B0454.26 B0454.5 B0457.4 B0457.6 B0462.5 B0464.9 B0491.6 B0495.5 B0495.9 B0496.11 B0496.6 B0507.1 B0507.2 B0507.4 B0507.5 B0507.7 B0507.9
B0511.12 B0511.17 B0511.19 B0511.2 B0513.90 B0524.3 B0524.6 B0546.3 B0546.5 B0547.2 B0554.1 B0554.2 B0563.10 B0563.18 B0563.8 B0563.9 B0564.2 B0564.9 bah-1 BAH-4 bath-1 bath-13 bath-15 bath-19 bath-2
bath-20 bath-21 bath-23 bath-24 bath-28 bath-3 bath-30 bath-33 bath-35 bath-37 bath-38 bath-4 bath-40 bath-41 bath-42 bath-43 bath-44 bath-45 bath-46 bath-47 bath-5 bbln-1 bcas-2 BE0003N10.6 BE10.3
BE10.4 BE10.5 blos-4 bltp-2 bltp-3B bmy-1 brap-2 brp-1 btb-12 btb-13 btb-14 btb-18 btb-20 btb-22 btb-4 btb-5 btb-9 btbd-10 bud-13 bud-31 bus-10 bus-8A C01A2.1 C01A2.2 C01A2.6
C01A2.9 C01B10.11 C01B10.44 C01B10.7 C01B4.7 C01B4.8 C01B9.4 C01C10.2 C01C4.2 C01F1.6 C01F6.14 C01G10.15 C01G10.18 C01G12.13 C01G12.16 C01G5.25 C01G8.1 C01H6.8 C02B4.3 C02B8.1 C02B8.12 C02B8.3 C02B8.7 C02C6.14 C02E7.10
C02E7.8 C02F4.5 C02F5.10 C02G6.3 C02H6.3 C03A3.1 C03A3.3 C03A3.9 C03A7.2 C03B1.1 C03B1.10 C03B1.2 C03B1.3 C03B1.4 C03B1.6 C03B1.7 C03B1.9 C03B8.2 C03C10.7 C03D6.1 C03D6.9 C03E10.1 C03E10.3 C03F11.2 C03F11.4
C03G5.14 C03G6.21 C03G6.6 C03H12.1 C03H5.9 C04A11.1 C04A11.5 C04A2.15 C04B4.1 C04B4.2 C04B4.4 C04B4.5 C04B4.6 C04C11.25 C04C3.14 C04C3.4 C04C3.9 C04E12.5 C04E6.12 C04E6.8 C04E7.1 C04E7.5 C04F12.12 C04F12.16 C04F12.7
C04F5.2 C04F5.8 C04F6.7 C04G2.5 C04G6.11 C04G6.4 C04H4.1 C05A2.4 C05B5.1 C05B5.12 C05B5.16 C05B5.17 C05C10.5 C05C10.7 C05C10.8 C05C12.4 C05C12.6 C05C8.5 C05C9.1 C05C9.2 C05D11.1 C05D11.13 C05D12.7 C05D9.4 C05E11.2
C05E11.6 C05E4.12 C05E4.15 C05E4.7 C05G5.3 C06A1.6 C06A1.7 C06A12.19 C06A12.8 C06A5.12 C06A5.3 C06A5.8 C06A6.2 C06A6.7 C06B3.16 C06B3.7 C06B8.7 C06C3.10 C06C3.12 C06C3.3 C06C3.4 C06C3.7 C06C3.9 C06C6.8 C06C6.9
C06E1.11 C06E2.2 C06E2.9 C06E4.1 C06E4.2 C06E4.5 C06E7.2 C06E7.4 C06E8.5 C06G1.1 C06G3.3 C06G4.6 C06H2.7 C06H5.11 C06H5.12 C06H5.13 C06H5.14 C06H5.8 C07A12.18 C07A9.10 C07A9.13 C07A9.9 C07B5.2 C07B5.6 C07B5.8
C07C7.1 C07C7.3 C07D10.6 C07F11.2 C07G1.15 C07G1.7 C07G2.5 C07G3.15 C07G3.8 C07H6.9 C08B11.9 C08B6.10 C08B6.18 C08B6.6 C08D8.7 C08E3.1 C08E3.14 C08E3.15 C08E8.1 C08E8.10 C08E8.11 C08E8.5 C08E8.6 C08E8.9 C08F1.11
C08F1.12 C08F1.8 C08F11.1 C08F11.17 C08F8.15 C08F8.9 C08G5.6 C08G5.7 C08G9.1 C08H9.15 C08H9.16 C08H9.18 C09B7.2 C09B8.3 C09B8.8 C09D4.6 C09D4.9 C09E10.3 C09E7.10 C09E7.4 C09E7.8 C09E8.1 C09E8.6 C09E9.1 C09F12.3
C09F5.1 C09G1.2 C09G1.3 C09G1.4 C09G12.17 C09G12.5 C09G5.13 C09G5.14 C09G9.1 C09G9.3 C09G9.5 C09G9.8 C09H10.4 C09H10.5 C10A4.10 C10A4.13 C10A4.2 C10A4.4 C10A4.6 C10A4.7 C10A4.9 C10B5.1 C10C6.13 C10C6.7 C10E2.1
C10E2.5 C10G8.8 C11D2.3 C11D2.4 C11E4.8 C11H1.9 C12D12.3 C12D5.10 C12D5.4 C12D8.13 C12D8.20 C12D8.21 C13A2.10 C13A2.12 C13A2.4 C13A2.7 C13A2.9 C13C4.7 C13C4.8 C13E3.1 C13F10.5 C13F10.7 C13F10.8 C13G3.12 C14A11.5
C14A11.6 C14A4.12 C14A4.7 C14A4.9 C14A6.12 C14A6.3 C14A6.5 C14A6.6 C14A6.7 C14B9.3 C14C10.10 C14C11.1 C14C11.2 C14C6.13 C14C6.2 C14E2.1 C14E2.11 C14E2.3 C14E2.5 C14E2.6 C14E2.7 C14F11.7 C14H10.3 C15A11.4 C15B12.1
C15B12.3 C15B12.8 C15B12.9 C15C6.3 C15C7.4 C15C7.6 C15C8.5 C15C8.6 C15C8.7 C15C8.8 C15F1.1 C15F1.5 C15F1.8 C15H11.10 C15H11.11 C15H9.2 C15H9.9 C16A11.3 C16B8.4 C16C10.13 C16C10.4 C16C10.8 C16C10.9 C16C2.4 C16C4.1
C16C4.17 C16C4.18 C16C8.10 C16C8.17 C16C8.19 C16C8.21 C16C8.22 C16C8.7 C16C8.8 C16C8.9 C16D2.1 C16D2.3 C16D9.3 C16D9.8 C16D9.9 C16E9.2 C17A2.7 C17B7.12 C17B7.14 C17B7.15 C17B7.3 C17B7.4 C17B7.5 C17B7.9 C17C3.24
C17C3.5 C17D12.3 C17D12.9 C17E4.19 C17E4.2 C17E4.20 C17E7.13 C17E7.4 C17F3.1 C17F4.11 C17F4.12 C17F4.2 C17F4.3 C17G1.14 C17G10.6 C17G10.7 C17H1.2 C17H11.2 C17H11.5 C17H12.10 C17H12.11 C17H12.2 C17H12.37 C18A11.4 C18A3.10
C18A3.11 C18B10.6 C18B2.3 C18B2.4 C18B2.5 C18C4.7 C18D1.2 C18D11.10 C18D11.6 C18D11.7 C18D11.9 C18D4.12 C18D4.3 C18D4.4 C18D4.6 C18E3.1 C18E9.5 C18E9.8 C18F10.2 C18F10.7 C18F10.9 C18G1.1 C18G1.9 C18H7.11 C18H7.12
C18H7.6 C18H9.1 C18H9.6 C23F12.3 C23F12.4 C23G10.10 C23G10.11 C23G10.14 C23H3.2 C23H3.5 C23H4.8 C23H5.12 C23H5.15 C24A3.1 C24A3.2 C24A3.9 C24A8.5 C24B5.4 C24D10.4 C24D10.49 C24D10.6 C24H10.2 C24H10.3 C24H10.4 C24H11.5
C24H12.18 C24H12.2 C24H12.6 C25A1.1 C25A1.15 C25A1.16 C25A1.20 C25A11.10 C25A11.2 C25B8.8 C25D7.10 C25D7.9 C25E10.11 C25E10.13 C25E10.16 C25E10.17 C25F6.6 C25F6.8 C25F9.11 C25F9.12 C25F9.14 C25F9.15 C25F9.16 C25F9.4 C25F9.5
C25F9.6 C25F9.8 C25F9.9 C25G4.2 C25G6.3 C25H3.15 C25H3.16 C25H3.17 C25H3.7 C26B2.15 C26B2.7 C26B9.1 C26B9.2 C26C6.10 C26C6.4 C26C6.8 C26D10.6 C26D10.7 C26E1.1 C26E6.1 C26E6.12 C26H9A.3 C26H9A.4 C27A12.4 C27A2.8
C27A7.9 C27B7.2 C27B7.7 C27C12.3 C27D6.1 C27D8.3 C27D9.1 C27F2.10 C27F2.4 C27F2.6 C27H5.12 C27H6.8 C28D4.10 C28D4.18 C28F5.4 C28H8.2 C28H8.7 C28H8.8 C29A12.1 C29A12.22 C29A12.6 C29E4.11 C29E4.12 C29E4.13 C29E4.15
C29E4.17 C29E4.9 C29F4.3 C29F5.1 C29F5.8 C29F7.10 C29F7.2 C29F9.12 C29F9.2 C29F9.9 C29H12.6 C30A5.16 C30A5.4 C30B5.17 C30B5.2 C30E1.8 C30F12.2 C30F12.5 C30F2.2 C30F2.5 C30G12.1 C30G12.4 C30G4.2 C30G7.4 C30H6.12
C30H6.8 C30H6.9 C31A11.13 C31B8.16 C31E10.5 C31E10.6 C31G12.4 C31H1.2 C31H2.14 C31H2.3 C32A9.1 C32B5.6 C32D5.14 C32D5.7 C32E8.1 C32E8.12 C32E8.13 C32F10.4 C32H11.11 C33A12.3 C33A12.4 C33B4.4 C33B4.5 C33C12.1 C33C12.11
C33C12.12 C33D3.4 C33D3.5 C33D9.13 C33D9.3 C33D9.6 C33D9.8 C33E10.10 C33E10.5 C33G3.5 C33G3.6 C33G8.13 C33H5.1 C34B2.11 C34B2.9 C34B4.4 C34B4.5 C34C12.1 C34C12.2 C34C12.6 C34C12.7 C34C12.9 C34C6.10 C34C6.9 C34D1.4
C34D10.5 C34E10.12 C34F6.12 C34F6.5 C34F6.9 C35A11.2 C35A11.3 C35A5.10 C35A5.11 C35B1.2 C35B1.3 C35B1.8 C35B8.3 C35D10.7 C35D6.13 C35E7.12 C35E7.4 C35E7.7 C36A4.10 C36A4.11 C36B1.13 C36B1.14 C36B7.4 C36B7.5 C36C5.14
C36C5.15 C36C5.4 C36C9.4 C36C9.5 C36C9.6 C36E6.2 C36E8.4 C36E8.6 C36F7.5 C37A2.8 C37A5.11 C37A5.3 C37A5.5 C37A5.6 C37A5.7 C37C3.1 C37C3.11 C37C3.17 C37E2.2 C37E2.3 C37H5.14 C38C3.6 C38C5.1 C38D9.13 C38D9.2
C38H2.3 C39B10.3 C39B10.4 C39B10.5 C39B10.7 C39B5.10 C39B5.14 C39D10.1 C39D10.11 C39E6.2 C39F7.1 C40C9.3 C40C9.4 C40H5.2 C41A3.2 C41C4.9 C41D11.10 C41G11.1 C41G6.13 C41G7.15 C41G7.7 C41H7.9 C42C1.3 C42C1.9 C42D4.13
C42D4.18 C42D4.19 C42D8.9 C43C3.4 C43D7.4 C43D7.7 C43E11.12 C43F9.11 C43F9.4 C43F9.5 C43H6.12 C43H6.4 C44B11.1 C44B11.6 C44B12.3 C44B12.6 C44B12.9 C44C1.1 C44C10.10 C44C10.11 C44C10.12 C44C10.15 C44C10.5 C44C10.6 C44C11.6
C44E4.5 C44F1.1 C44H4.8 C44H9.5 C44H9.7 C45B11.2 C45B11.5 C45B11.8 C45B11.9 C45E1.5 C45G7.13 C45G9.10 C45G9.11 C45G9.14 C45G9.6 C45G9.8 C45H4.13 C45H4.14 C45H4.18 C45H4.21 C46A5.4 C46C2.3 C46C2.6 C46C2.7 C46E10.3
C46F11.5 C46F4.3 C46G7.2 C46G7.5 C46H11.1 C46H11.6 C46H11.7 C46H3.1 C46H3.2 C47A10.12 C47A10.16 C47E12.10 C47E12.13 C47E12.14 C47E12.9 C47E8.9 C47G2.8 C48A7.16 C48B4.12 C48B4.13 C48B4.3 C48B4.9 C48B6.10 C48D1.5 C48D1.9
C48D5.3 C48E7.1 C49A1.1 C49A1.10 C49A9.1 C49A9.6 C49C3.15 C49C3.20 C49C3.21 C49C3.7 C49C3.8 C49C3.9 C49C8.2 C49C8.6 C49C8.8 C49D10.7 C49F5.13 C49F5.6 C49F5.8 C49F8.1 C49F8.14 C49G7.10 C49G7.12 C49G7.13 C49G7.7
C49G9.2 C49H3.12 C50A2.7 C50B6.1 C50B8.4 C50B8.5 C50B8.6 C50C3.1 C50C3.12 C50C3.19 C50C3.5 C50E3.12 C50E3.15 C50E3.5 C50E3.6 C50E3.7 C50E3.9 C50F2.1 C50F2.2 C50F4.1 C50F4.4 C50F4.6 C50F7.9 C50H2.13 C50H2.4
C50H2.5 C50H2.7 C51E3.10 C51E3.9 C52A11.3 C52B11.4 C52B9.10 C52E2.2 C52E2.3 C52E4.12 C52G5.2 C52G5.3 C53A3.3 C53A3.4 C53A5.11 C53A5.13 C53A5.9 C53B7.6 C53C11.1 C53C11.4 C53C11.5 C53C7.3 C53D5.1 C53D6.11 C53D6.8
C53H9.4 C54C6.11 C54C6.4 C54C6.7 C54C8.12 C54D1.7 C54D10.13 C54D10.9 C54D2.6 C54E10.10 C54E10.11 C54E10.6 C54E10.7 C54E4.1 C54E4.12 C54F6.12 C54F6.15 C54F6.17 C54F6.18 C54F6.19 C54F6.20 C54F6.6 C54G10.1 C54G4.5 C54G4.7
C54G6.2 C54G6.3 C54G6.8 C54G7.1 C54H2.4 C55A1.11 C55A1.4 C55A1.6 C55A1.7 C55A6.10 C55B6.4 C55B6.5 C55B6.7 C55C3.1 C55C3.3 C55C3.7 C55C3.73 C56A3.5 C56C10.9 C56E10.3 C56E6.4 C56E6.7 C56G2.22 C56G2.4 C56G2.9
calu-1 calu-2 cank-26 cash-1 cbpl-1 CC8.3 cccp-1 ccct-1 ccd-5 ccdc-12 ccdc-149 ccdc-47 ccep-135 CD4.11 cec-1 cec-2 cec-3 ceh-79 ceph-41 cepr-104.1 cepr-104.3 cest-17 cest-2.1 cest-28 cest-29
cest-3 cest-30 cest-31 cest-34 cest-5.2 cest-8 cest-9.1 cest-9.2 cex-1 cex-2 cfh-1 chdp-1 chmp-7 ciao-1 ciao-2B cip-2A cisd-1 cisd-3.2 citk-2 clc-15 clc-17 clc-18 clc-20 clc-21 clc-26
clc-27 clc-28 clc-29 clc-30 clc-31 clik-1 clik-3 clip-1 clx-1 cnp-3 cox-16 cpg-23 cpn-1 cpn-2 cpn-3 cri-1 cri-3 crld-1 crmb-1 cTel55X.1 ctn-1 cup-2 cuti-1 cwf-19L2 cwp-2
cwp-3 D1005.6 D1007.3 D1007.4 D1014.13 D1014.4 D1022.2 D1022.3 D1022.4 D1022.5 D1022.9 D1025.1 D1025.10 D1044.4 D1044.7 D1046.16 D1046.18 D1046.4 D1053.4 D1054.18 D1054.19 D1069.3 D1079.1 D1081.10 D1081.11
D1081.6 D1086.12 D1086.19 D1086.2 D1086.8 D2005.3 D2005.7 D2007.2 D2023.3 D2024.18 D2024.5 D2030.11 D2030.12 D2030.7 D2062.13 D2085.7 D2089.8 D2092.4 D2096.10 D2096.12 D2096.13 D2096.5 D2096.7 daf-42 dao-4
dao-6 dap-1 dbd-1 dbd-10 dbd-11 dbd-12 dbd-13 dbd-14 dbd-15 dbd-16 dbd-17 dbd-3 dbd-4 dbd-5 dbd-6 dbd-7 dbd-9 dcaf-1 dcaf-13 dct-11 dct-15 dct-18 dct-19 dct-6 dct-8
ddi-1 ddl-1 ddl-2 ddl-3 ddn-2 ddn-3 depd-5 der-2 dgs-1 dip-2 dlhd-1 dma-1 dmd-6 dnsn-1 dod-18 dod-6 doxa-1 dpff-1 dph-1 dph-2 dph-3 drap-1 droe-4 dsb-3 dsbn-1
dur-1 dzpr-1 E01G6.2 E02C12.10 E02C12.11 E02C12.12 E02C12.19 E02C12.9 E02H4.2 E02H4.4 E02H4.5 E02H4.7 E02H4.8 E02H9.1 E02H9.2 E02H9.6 E02H9.9 E03G2.1 E03H12.4 E03H4.2 E03H4.4 E04F6.10 E04F6.6 eaf-1 eak-3
eak-4 eak-7 eakr-1 eakr-2 eakr-3 eakr-4 eat-20 ecps-1 ecps-2 edg-1 eea-1 EEED8.18 EEED8.2 eelo-1 EGAP1.1 EGAP1.5 EGAP2.1 EGAP2.2 EGAP4.1 EGAP5.1 EGAP9.4 egli-1 ehn-3 eipr-1 elks-1
enee-1 enri-1 ensa-1 enu-3.3 enu-3.4 enu-3.5 enu-3.6 eor-2 epic-3 era-1 erh-1 eri-12 etfr-1 ets-6 exc-1 exc-12 E_BE45912.2 F01E11.20 F01E11.3 F01F1.14 F01F1.15 F01F1.2 F01G10.4 F01G10.6 F01G12.18
F02A9.1 F02A9.7 F02C12.1 F02C12.3 F02C9.2 F02D10.2 F02D10.3 F02D8.1 F02D8.9 F02E11.3 F02E11.7 F02E9.1 F02E9.10 F02E9.5 F02H6.6 F02H6.7 F07A11.1 F07A5.4 F07B10.7 F07B7.1 F07B7.13 F07B7.14 F07B7.2 F07B7.7 F07B7.8
F07C3.16 F07C3.3 F07C4.10 F07C6.3 F07C6.4 F07C6.6 F07E5.12 F07E5.9 F07G11.1 F07G11.2 F07G6.2 F07G6.3 F07G6.5 F07G6.8 F07G6.9 F07H5.7 F08A7.1 F08A8.8 F08B12.11 F08B12.4 F08B4.8 F08C6.18 F08C6.5 F08D12.12 F08D12.4
F08D12.7 F08F1.3 F08F3.1 F08F3.10 F08F3.8 F08F8.10 F08F8.11 F08F8.9 F08G12.11 F08G12.3 F08G2.7 F08G2.8 F08G5.3 F09A5.3 F09B12.5 F09B12.7 F09B9.4 F09C6.10 F09C6.11 F09C6.12 F09C6.13 F09C6.14 F09C6.15 F09C6.3 F09C8.2
F09E10.5 F09E10.6 F09E10.7 F09E5.10 F09E5.12 F09E5.7 F09E5.8 F09E5.9 F09F9.5 F09G2.2 F09G8.10 F09G8.5 F10A3.11 F10A3.17 F10A3.4 F10C1.1 F10C1.23 F10C1.9 F10C2.3 F10C2.7 F10D2.16 F10D7.10 F10D7.4 F10E7.1 F10E7.6
F10E9.1 F10E9.10 F10E9.11 F10E9.3 F10G2.1 F10G2.10 F10G2.2 F10G2.7 F10G7.12 F10G7.9 F11A10.5 F11A5.13 F11A5.15 F11A5.16 F11A5.17 F11A5.18 F11A6.15 F11A6.16 F11C1.9 F11C3.1 F11C7.2 F11C7.6 F11D11.12 F11D11.21 F11D11.22
F11D11.4 F11D11.6 F11D5.1 F11D5.6 F11E6.10 F11E6.4 F11E6.9 F11F1.8 F11G11.14 F11G11.15 F12A10.6 F12A10.8 F12A10.9 F12D9.2 F12E12.1 F12E12.2 F12E12.6 F12F6.1 F13A2.1 F13A2.10 F13A2.2 F13A2.3 F13A2.4 F13A2.5 F13A2.9
F13A7.14 F13B6.1 F13B6.3 F13C5.3 F13C5.5 F13D12.10 F13D12.3 F13D12.5 F13D12.8 F13E6.1 F13E9.13 F13E9.16 F13E9.19 F13E9.9 F13G3.10 F13G3.12 F13G3.15 F13H10.1 F13H10.6 F13H10.9 F13H8.1 F13H8.2 F13H8.6 F14B6.2 F14B8.6
F14D2.15 F14D2.19 F14D2.5 F14D7.12 F14D7.14 F14D7.18 F14D7.2 F14D7.3 F14D7.9 F14E5.8 F14F3.4 F14F3.5 F14F7.5 F14F7.7 F14F8.14 F14F8.15 F14F8.9 F14F9.2 F14F9.6 F14H12.17 F14H12.2 F14H12.7 F14H12.8 F14H3.14 F14H3.15
F14H8.8 F15A8.1 F15B10.3 F15B9.10 F15B9.11 F15D3.5 F15D3.9 F15D4.5 F15D4.6 F15E6.10 F15E6.5 F15E6.9 F15G9.2 F15G9.5 F15G9.6 F15H10.10 F15H10.12 F15H10.5 F15H10.7 F15H10.8 F15H10.9 F16B12.1 F16B12.4 F16B12.6 F16B3.2
F16B3.3 F16B4.6 F16C3.2 F16C3.3 F16C3.4 F16D3.6 F16F9.1 F16F9.3 F16G10.1 F16G10.10 F16G10.11 F16G10.13 F16G10.14 F16G10.2 F16G10.3 F16G10.6 F16G10.7 F16G10.8 F16G10.9 F16H6.3 F16H6.8 F16H6.9 F17A2.4 F17C11.13 F17C11.26
F17C11.4 F17C8.3 F17C8.7 F17E9.15 F17E9.16 F17E9.18 F17E9.3 F17E9.5 F17H10.1 F17H10.2 F17H10.4 F18A1.7 F18A11.2 F18A11.3 F18A12.2 F18A12.7 F18C12.4 F18E2.15 F18E9.1 F18E9.4 F18E9.7 F18G5.1 F18G5.5 F18H3.1 F19B10.10
F19B10.11 F19B10.3 F19B10.5 F19B10.6 F19B2.5 F19B6.10 F19C6.2 F19C6.3 F19D8.2 F19F10.11 F19F10.14 F19F10.3 F19G12.1 F19G12.11 F19G12.3 F19G12.4 F19G12.8 F19G12.9 F19H6.6 F20A1.4 F20A1.6 F20A1.8 F20B10.3 F20B6.10 F20B6.4
F20B6.5 F20B6.7 F20B6.9 F20C5.5 F20C5.7 F20D12.12 F20D12.7 F20D6.1 F20D6.10 F20D6.12 F20D6.2 F20E11.17 F20E11.18 F20E11.7 F20G2.6 F20H11.1 F21A9.1 F21C10.1 F21C10.13 F21C10.17 F21C10.18 F21C10.19 F21C10.3 F21C10.5 F21C10.6
F21C10.9 F21C3.7 F21D12.2 F21D5.3 F21D9.11 F21D9.3 F21D9.4 F21D9.8 F21E9.6 F21F12.2 F21G4.3 F21G4.5 F21H12.2 F21H7.12 F21H7.3 F22B3.10 F22B3.5 F22B5.6 F22B7.1 F22B7.3 F22D6.15 F22D6.8 F22E12.3 F22E5.1 F22E5.2
F22E5.21 F22E5.7 F22E5.9 F22F1.3 F22F4.5 F22F4.9 F22F7.11 F22F7.12 F22F7.8 F22G12.4 F22H10.11 F22H10.6 F23A7.1 F23A7.3 F23A7.5 F23B12.4 F23B2.10 F23B2.7 F23C8.14 F23D12.10 F23D12.8 F23F1.2 F23G4.1 F23H11.5 F23H12.10
F23H12.7 F25B3.2 F25D1.3 F25D1.8 F25E5.1 F25E5.16 F25E5.9 F25F8.1 F25H2.12 F25H2.3 F25H2.7 F25H5.10 F26A1.1 F26A1.7 F26A1.8 F26A1.9 F26A3.5 F26A3.7 F26C11.3 F26C11.4 F26D10.13 F26D11.12 F26D2.13 F26D2.16 F26E4.2
F26F12.8 F26F2.1 F26F2.10 F26F2.11 F26F2.13 F26F2.2 F26F2.3 F26F2.4 F26F2.8 F26F2.9 F26F4.12 F26F4.2 F26F4.5 F26F4.6 F26G1.1 F26G1.10 F26G1.11 F26G1.15 F26G1.3 F26G5.1 F26H11.4 F26H11.8 F27B3.8 F27C1.11 F27C1.13
F27C8.3 F27D4.12 F27D4.6 F27D4.7 F27D9.12 F27D9.13 F27E5.3 F27E5.7 F27E5.9 F28A10.13 F28A10.5 F28A10.7 F28A10.8 F28A12.10 F28B1.2 F28B1.9 F28B12.1 F28B12.6 F28B3.10 F28B4.1 F28B4.4 F28C1.1 F28C10.1 F28C10.4 F28C6.10
F28C6.5 F28D1.6 F28E10.1 F28F5.4 F28F5.6 F28F9.2 F28F9.3 F28G4.2 F28G4.4 F28H6.6 F28H6.7 F29A7.3 F29A7.6 F29A7.8 F29B9.11 F29B9.12 F29B9.7 F29B9.8 F29C12.6 F29C4.4 F29D10.2 F29D10.3 F29F11.20 F30A10.11 F30A10.13
F30A10.14 F30A10.15 F30B5.11 F30F8.9 F30H5.5 F31A3.5 F31B12.4 F31B9.2 F31B9.3 F31B9.4 F31D5.6 F31D5.7 F31E3.12 F31E3.6 F31E9.6 F31F4.1 F31F6.1 F31F6.2 F31F6.3 F31F7.1 F32A11.1 F32A7.8 F32B4.1 F32B5.2 F32B5.3
F32D1.8 F32D8.11 F32D8.14 F32D8.2 F32D8.8 F32E10.5 F32E10.8 F32F2.4 F32G8.2 F32G8.3 F32H2.12 F32H2.8 F33C8.2 F33D11.16 F33D11.17 F33D11.6 F33E2.10 F33E2.6 F33E2.7 F33G12.3 F33G12.6 F33G12.7 F33H12.1 F33H2.2 F33H2.3
F34H10.1 F34H10.4 F34H10.5 F35A5.2 F35B12.10 F35B3.3 F35B3.7 F35C11.6 F35C5.4 F35C8.8 F35D11.1 F35D11.4 F35D2.6 F35E12.2 F35E12.9 F35E2.1 F35E8.13 F35E8.2 F35E8.6 F35E8.7 F35E8.9 F35F10.1 F35F10.13 F35F10.14 F35G12.5
F35G12.7 F35G2.1 F35G2.3 F35G2.5 F35H10.5 F35H10.6 F35H12.1 F35H12.6 F35H8.12 F36A2.7 F36A4.1 F36A4.5 F36D1.10 F36D1.12 F36D1.13 F36D1.14 F36D1.15 F36D1.5 F36D1.9 F36D3.1 F36D3.14 F36D3.16 F36D3.4 F36F2.1 F36F2.7
F36F2.8 F36G3.3 F36H1.11 F36H1.12 F36H12.17 F36H2.4 F36H2.6 F36H5.10 F36H5.12 F36H5.13 F36H5.14 F36H5.17 F36H5.4 F36H5.8 F36H9.10 F36H9.7 F37A4.6 F37A8.5 F37B12.1 F37B4.10 F37B4.15 F37C12.14 F37C12.21 F37C4.4 F37C4.8
F37H8.6 F38A1.11 F38A1.13 F38A1.15 F38A1.6 F38A1.9 F38A5.2 F38A5.22 F38A6.5 F38B2.2 F38B2.3 F38B6.2 F38B6.3 F38B6.4 F38B6.7 F38B6.8 F38B7.10 F38B7.11 F38B7.3 F38C2.1 F38E1.10 F38E11.9 F38E9.4 F38G1.3 F38H4.3
F38H4.5 F39B2.5 F39B3.3 F39E9.14 F39F10.4 F39H11.1 F39H12.1 F39H12.3 F40A3.2 F40A3.4 F40C5.2 F40D4.12 F40D4.13 F40E12.1 F40E3.3 F40F11.3 F40F8.12 F40F8.3 F40F8.5 F40G12.11 F40G12.2 F40G12.4 F40G12.5 F40G12.6 F40G12.7
F40G12.9 F40G9.14 F40G9.15 F40G9.18 F40G9.19 F40G9.7 F40G9.8 F40H3.1 F40H3.3 F40H3.6 F41B4.1 F41B5.12 F41C3.7 F41C6.6 F41D3.11 F41D3.7 F41D3.8 F41D3.9 F41E6.1 F41E6.12 F41E6.15 F41E6.7 F41E6.8 F41E7.9 F41F3.8
F41F3.9 F41G3.18 F41G3.19 F41G3.2 F41G3.20 F41G3.21 F41G4.5 F41G4.7 F41G4.8 F41H10.1 F41H10.12 F41H10.4 F42A10.5 F42A6.1 F42A6.2 F42A6.5 F42A6.6 F42A9.11 F42A9.17 F42A9.18 F42A9.6 F42A9.9 F42C5.6 F42C5.9 F42D1.4
F42E11.3 F42E8.1 F42F12.11 F42F12.14 F42G2.5 F42G4.6 F42G4.7 F42H11.1 F43C1.5 F43C1.7 F43C11.1 F43C11.10 F43C11.11 F43C11.12 F43C11.2 F43C11.4 F43C11.6 F43C11.8 F43D2.3 F43D2.6 F43E12.1 F43E2.11 F43G6.16 F43G6.4 F43G9.21
F44A2.3 F44A2.7 F44A6.3 F44A6.4 F44A6.5 F44B9.2 F44B9.5 F44B9.9 F44D12.10 F44D12.16 F44D12.19 F44D12.2 F44D12.8 F44E5.1 F44E5.17 F44E5.2 F44E5.3 F44E7.4 F44E7.7 F44E7.9 F44F1.6 F44F4.10 F44F4.15 F44F4.9 F45C12.17
F45C12.9 F45D11.11 F45D11.14 F45D11.5 F45D11.7 F45D3.1 F45D3.2 F45E1.2 F45E12.6 F45E4.5 F45E6.1 F45F2.9 F45G2.8 F45H10.5 F45H11.11 F45H11.8 F46A8.11 F46B3.1 F46B3.14 F46B3.15 F46B3.16 F46B3.23 F46B3.7 F46B3.8 F46B3.9
F46B6.10 F46B6.12 F46B6.13 F46B6.2 F46B6.5 F46B6.9 F46C3.2 F46C3.6 F46C3.7 F46C5.2 F46C5.7 F46C5.9 F46C8.1 F46E10.18 F46F2.3 F46F2.4 F46F2.5 F46F3.3 F46F5.1 F46F5.10 F46F5.11 F46F5.13 F46F5.15 F46F5.16 F46F5.8
F46G10.4 F46G11.2 F46G11.4 F46H5.2 F46H5.5 F46H5.7 F46H6.5 F47B10.3 F47B10.4 F47B10.5 F47B10.6 F47B10.8 F47B3.3 F47B3.5 F47B7.3 F47B7.4 F47B7.5 F47B7.6 F47B8.1 F47B8.13 F47B8.14 F47B8.18 F47C12.13 F47C12.6 F47C12.7
F47D12.6 F47D12.9 F47D2.11 F47E1.1 F47F2.3 F47G3.3 F47G3.4 F47G4.14 F47G4.4 F47G4.5 F47G9.6 F48A11.4 F48A9.2 F48B9.1 F48B9.3 F48B9.8 F48C1.11 F48C1.3 F48C1.6 F48C1.8 F48C5.2 F48E8.2 F48E8.8 F48F5.8 F48F7.5
F48G7.12 F48G7.13 F48G7.4 F48G7.7 F48G7.8 F49A5.10 F49B2.3 F49B2.7 F49B2.9 F49C12.1 F49C12.11 F49C12.15 F49C12.3 F49C12.4 F49C5.10 F49C5.12 F49C5.3 F49C5.5 F49C5.7 F49D11.10 F49D11.11 F49D11.14 F49D11.4 F49E10.4 F49E12.7
F49E12.8 F49E2.2 F49E2.5 F49E8.8 F49F1.14 F49F1.15 F49F1.17 F49F1.2 F49F1.4 F49H12.7 F49H6.12 F49H6.15 F49H6.17 F49H6.8 F52A8.3 F52B10.3 F52C6.12 F52C6.13 F52C6.14 F52C9.5 F52D1.2 F52D10.2 F52D2.12 F52D2.5 F52D2.6
F52D2.7 F52E1.3 F52E1.5 F52E10.2 F52F12.9 F52G3.1 F52G3.4 F52G3.5 F52G3.7 F52H2.15 F52H2.5 F52H3.11 F53A2.1 F53A2.3 F53A3.1 F53A9.1 F53B1.2 F53B1.3 F53B1.9 F53B2.8 F53B3.3 F53B6.13 F53B7.4 F53C11.1 F53C11.4
F53C11.5 F53C3.3 F53C3.4 F53C3.7 F53C3.8 F53E10.5 F53E4.1 F53E4.2 F53F10.1 F53F4.1 F53F4.12 F53F4.15 F53F4.16 F53F4.18 F53F4.2 F53F4.4 F53F4.7 F53F8.3 F53F8.5 F53F8.6 F53G12.18 F53G12.4 F53G12.8 F53G12.9 F53G2.1
F53G2.12 F53G2.2 F53G2.3 F53H2.1 F53H2.3 F53H4.2 F54A3.6 F54B11.7 F54B11.8 F54B11.9 F54B3.1 F54B3.4 F54B8.1 F54B8.4 F54C1.6 F54C9.14 F54C9.9 F54D10.4 F54D10.7 F54D10.9 F54D11.4 F54D12.1 F54D12.10 F54D12.11 F54D12.2
F54D12.7 F54D12.8 F54D12.9 F54D5.15 F54D5.17 F54D5.23 F54D5.24 F54D5.5 F54D8.10 F54D8.6 F54E2.1 F54E2.5 F54E2.9 F54E4.3 F54E4.4 F54E7.6 F54F11.1 F54F12.2 F54F2.14 F54F2.6 F54F2.7 F54F7.14 F54F7.6 F54F7.8 F54F7.9
F54H12.4 F55A11.1 F55A11.7 F55A12.5 F55A12.6 F55A3.2 F55A3.6 F55A4.13 F55A4.3 F55A4.7 F55B11.3 F55B11.4 F55B11.5 F55B11.6 F55B12.10 F55C12.19 F55C12.2 F55C12.4 F55C5.10 F55C5.17 F55C7.2 F55C9.15 F55C9.3 F55C9.5 F55C9.6
F55D1.1 F55D10.4 F55D12.1 F55E10.1 F55E10.2 F55E10.4 F55E10.5 F55F1.2 F55F10.3 F55F8.3 F55F8.8 F55G1.1 F55G1.6 F55G1.7 F55G11.1 F55G11.10 F55G7.1 F55G7.3 F55G7.4 F55G7.5 F55H12.3 F55H12.4 F55H12.7 F55H2.8 F56A11.4
F56A4.12 F56A4.5 F56A6.5 F56A6.8 F56A8.3 F56A8.4 F56B3.2 F56B6.6 F56C11.3 F56C3.1 F56C3.10 F56C3.3 F56C3.4 F56C3.5 F56C3.7 F56C3.8 F56C4.1 F56C4.2 F56C4.4 F56C9.8 F56D2.8 F56D5.3 F56D5.9 F56D6.11 F56D6.14
F56D6.18 F56D6.19 F56D6.20 F56D6.21 F56D6.22 F56D6.23 F56D6.6 F56F11.1 F56F11.2 F56F4.4 F56H1.10 F56H11.2 F56H6.2 F56H6.3 F56H6.7 F56H6.9 F56H9.6 F56H9.8 F57A10.2 F57A8.1 F57B1.1 F57B1.5 F57B1.6 F57B1.9 F57B10.8
F57C12.6 F57C2.4 F57C2.5 F57C7.4 F57E7.2 F57E7.4 F57F4.2 F57G12.1 F57G12.2 F57G4.1 F57G4.10 F57G4.11 F57G8.7 F57G9.3 F57G9.7 F58A3.3 F58A4.1 F58A4.2 F58A4.6 F58A6.2 F58B3.6 F58B4.6 F58B4.7 F58B6.1 F58D12.1
F58D12.3 F58D2.3 F58D2.4 F58D2.5 F58D5.3 F58D5.5 F58D5.9 F58E1.13 F58E2.2 F58E6.11 F58E6.4 F58E6.6 F58E6.8 F58F12.12 F58F12.2 F58F6.5 F58F6.6 F58F9.1 F58F9.4 F58F9.6 F58F9.8 F58F9.9 F58G1.7 F58H1.2 F58H1.6
F58H1.7 F58H7.1 F58H7.5 F59A1.11 F59A1.12 F59A1.13 F59A1.16 F59A1.18 F59A1.6 F59A2.5 F59A3.10 F59A3.13 F59A3.2 F59A3.7 F59A6.10 F59A6.11 F59A6.12 F59A6.13 F59A6.3 F59A7.11 F59A7.12 F59A7.14 F59A7.5 F59B1.10 F59B1.2
F59B10.2 F59B10.3 F59B10.5 F59B10.6 F59B2.12 F59B2.15 F59B8.1 F59C12.3 F59C6.12 F59D12.2 F59D6.1 F59E11.2 F59E11.5 F59E11.6 F59E11.7 F59E12.17 F59E12.8 F59F4.3 F59H6.14 F59H6.15 famh-136 famh-161 fask-1 faxc-1 faxc-2
fbxa-148 fbxc-12 fcho-1 fcmt-1 fecl-1 feh-1 ferl-1 fhip-1 fip-1 fip-3 fip-7 fipr-13 fipr-16 fipr-17 fipr-18 fipr-19 fipr-20 fipr-22 fipr-25 fipr-27 fipr-29 fipr-4 fipr-8 flap-1 flcn-1
fld-1 fnci-1 fndc-1 folr-1 gad-2 gadr-2 gadr-3 gadr-5 gadr-6 gasr-8 gbas-1 gegf-1 gei-14 gei-15 gei-18 gei-4 gei-6 gex-5 gfl-1 gid-2 gid-8 glam-2 glam-3 glam-4 glam-5
gldi-11 gldi-5 gldi-6 glel-1 glo-2 glr-10 glr-9 gmap-1 gplb-1 grdn-1 grsp-1 grsp-4 gsox-1 gtap-2 gtnt-10 gtnt-11 gtnt-13 gtnt-14 gtnt-15 gtnt-16 gtnt-18 gtnt-19 gtnt-20 gtnt-21 gtnt-22
gtnt-23 gtnt-24 gtnt-26 gtnt-27 gtnt-29 gtnt-3 gtnt-30 gtnt-31 gtnt-34 gtnt-35 gtnt-36 gtnt-38 gtnt-40 gtnt-41 gtnt-42 gtnt-43 gtnt-44 gtnt-45 gtnt-46 gtnt-47 gtnt-48 gtnt-49 gtnt-5 gtnt-50 gtnt-51
gtnt-52 gtnt-55 gtnt-56 gtnt-57 gtnt-58 gtnt-6 gtnt-7 gtnt-8 gtnt-9 gur-5 gvd-1 gyf-1 H01A20.2 H01G02.3 H01M10.1 H01M10.2 H02F09.2 H03A11.13 H03E18.2 H03G16.1 H03G16.6 H04D03.2 H04D03.4 H04D03.6 H04J21.1
H04M03.11 H04M03.12 H05C05.2 H05C05.3 H05C05.4 H05L14.2 H05L14.3 H06H21.36 H06H21.37 H08J19.1 H09G03.1 H10D18.1 H10D18.5 H10E21.1 H10E21.4 H11E01.3 H12D21.11 H12D21.3 H12D21.6 H12D21.9 H12I13.3 H12I13.5 H12I13.6 H12I19.115 H13N06.2
H13N06.7 H14E04.2 H19J13.2 H20J04.7 H21P03.10 H23L24.1 H23N18.6 H25K10.2 H25K10.4 H25P06.5 H28G03.2 H28G03.3 H31B20.2 H31G24.1 H31G24.3 H35B03.1 H35N09.1 H37A05.2 H38K22.6 H38K22.7 H38K22.9 H39E23.2 H40L08.2 H40L08.7 H40L08.8
H41C03.2 H43I07.1 H43I07.4 haps-1 har-1 hasp-1 heri-1 hint-1 hip-1 hlh-33 hot-1 hot-2 hot-3 hot-4 hot-6 hot-9 hpo-10 hpo-25 hpo-27 hpo-32 hpo-34 hpo-36 hpo-38 hpo-39 hpx-2
hrde-2 hrde-4 hrg-2 hrpu-2 htt-1 icap-1 idpa-1 idpa-2 idpa-3 idpb-1 idpb-2 idpb-3 idpb-4 idpb-5 idpc-3 idpc-7 idpp-1 idpp-10 idpp-13 idpp-15 idpp-2 idpp-3 idpp-5 idpp-6 idpp-7
idpp-8 idpp-9 ifas-1 ifbp-1 igcm-3 igdb-2 iglr-1 iglr-2 ilcr-2 impt-1 inft-2 insc-1 ints-13 ints-5 irld-1 irld-11 irld-12 irld-13 irld-15 irld-17 irld-19 irld-2 irld-20 irld-21 irld-22
irld-23 irld-24 irld-25 irld-26 irld-27 irld-28 irld-29 irld-3 irld-30 irld-32 irld-33 irld-34 irld-35 irld-36 irld-37 irld-38 irld-39 irld-4 irld-40 irld-42 irld-44 irld-45 irld-47 irld-48 irld-49
irld-5 irld-50 irld-51 irld-52 irld-55 irld-56 irld-59 irld-6 irld-60 irld-61 irld-63 irld-64 irld-65 irld-66 irld-67 irld-9 islo-1 ivns-1 ivph-3 JC8.16 JC8.7 K01A11.1 K01A11.3 K01A12.2 K01A12.4
K01A2.10 K01A2.12 K01A2.6 K01A2.9 K01A6.4 K01A6.5 K01A6.7 K01A6.8 K01B6.3 K01B6.4 K01D12.10 K01D12.20 K01G12.22 K02A11.2 K02B12.6 K02B2.6 K02B9.3 K02C4.2 K02C4.5 K02D10.1 K02D10.2 K02D10.3 K02D10.4 K02D10.8 K02D3.1
K02E10.4 K02E10.5 K02E11.3 K02E11.4 K02E2.1 K02E2.11 K02E2.7 K02E2.8 K02E7.11 K02E7.12 K02E7.7 K02F2.5 K02F6.4 K02F6.6 K02G10.15 K03A11.6 K03B4.1 K03B4.6 K03B4.8 K03B4.9 K03B8.14 K03B8.4 K03B8.8 K03D3.2 K03D3.5
K03H6.4 K03H9.1 K04A8.19 K04A8.20 K04B12.2 K04C1.2 K04C2.2 K04C2.5 K04C2.7 K04C2.8 K04D7.6 K04E7.1 K04F1.8 K04F10.2 K04F10.3 K04F10.7 K04G11.1 K04G11.3 K04G2.12 K04H8.3 K05C4.10 K05C4.2 K05C4.3 K05C4.4 K05C4.8
K05D4.9 K05F1.13 K05F1.14 K05F1.9 K05F6.12 K05F6.14 K05G3.1 K05G3.2 K06A4.10 K06A4.2 K06A5.2 K06A9.3 K06B9.6 K06C4.1 K06G5.3 K06H6.1 K06H6.2 K06H7.1 K06H7.7 K07A1.1 K07A1.10 K07A1.13 K07A1.20 K07A12.8 K07C11.7
K07C11.8 K07C5.13 K07D4.4 K07D4.5 K07D4.6 K07E3.1 K07E3.9 K07F5.15 K07F5.17 K07F5.22 K07F5.7 K07G6.1 K07H8.11 K07H8.12 K07H8.7 K08B12.1 K08B5.2 K08C7.4 K08C7.6 K08C9.1 K08C9.10 K08C9.2 K08C9.6 K08C9.7 K08C9.9
K08D10.11 K08D10.13 K08D10.14 K08D12.3 K08D12.8 K08D8.1 K08D8.10 K08D8.11 K08D8.12 K08D8.2 K08D8.7 K08D8.9 K08D9.10 K08D9.4 K08D9.9 K08E3.2 K08E4.3 K08E4.8 K08E5.1 K08E5.5 K08E5.6 K08E7.4 K08E7.6 K08E7.8 K08F11.1
